Gtf2h3 (general transcription factor IIH, polypeptide 3)
Mus musculus, RegNetwork

Targets (62):
Cavin1 Ccnh Ccnt1 Cdk7 Ctdp1 Ddb1 Ddb2 Ell Eloa Elob Eloc Ercc2 Ercc3 Ercc5 Ercc6 Ercc8 Gtf2a1 Gtf2b Gtf2e1 Gtf2f1 Gtf2f2 Gtf2h2 Gtf2h4 Mnat1 Ncbp1
Ncbp2 Nelfb Nelfe Polr1a Polr1b Polr1c Polr2b Polr2d Polr2e Polr2f Polr2g Polr2h Polr2i Polr2j Polr2k Polr2l Psmc5 Rad23b Rngtt Rnmt Rpa1 Rpa2 Rpa3 Rrn3 Supt4a
Supt5 Taf1 Taf1b Taf1c Taf4 Taf6 Taf9 Tbp Tcea1 Ttf1 Xab2 Xpc
